# Respiratory Acidosis

Organism: Homo sapiens
Source: Rat Genome Database disease ontology annotations
Evidence codes: IAGP association of genotype and phenotype

Respiratory retention of carbon dioxide. It may be chronic or acute.

Genes annotated directly (1):
- MAGEL2 (MAGE family member L2): IAGP from ClinVar PMID:25473036

Identifier: DOID:9003954
Synonyms: Respiratory Acidoses
Parent terms: is a respiratory failure; is a Acidoses
